microRNA set: sarcoplasmic reticulum (GO:0016529)
Species: Mus musculus
Database: miEAA, GO Annotations indirect mature

microRNAs (112):
mmu-miR-339-5p, mmu-miR-466k, mmu-miR-129-5p, mmu-miR-327, mmu-miR-34b-5p, mmu-miR-712-5p, mmu-miR-24-3p, mmu-miR-741-3p, mmu-miR-3110-5p, mmu-miR-28c, mmu-miR-3475-3p, mmu-miR-5114, mmu-miR-362-5p, mmu-miR-17-5p, mmu-miR-466l-5p, mmu-miR-181a-5p, mmu-miR-10a-5p, mmu-miR-882, mmu-miR-466f-3p, mmu-miR-3473d, mmu-miR-466p-3p, mmu-miR-27b-3p, mmu-miR-3470b, mmu-miR-343, mmu-miR-758-3p,
mmu-miR-1224-5p, mmu-miR-26a-5p, mmu-miR-3062-5p, mmu-miR-466b-3p, mmu-miR-467g, mmu-miR-1194, mmu-miR-27a-3p, mmu-miR-29a-3p, mmu-miR-181b-5p, mmu-miR-1969, mmu-miR-669m-3p, mmu-miR-297a-5p, mmu-miR-181d-5p, mmu-miR-706, mmu-miR-3064-5p, mmu-miR-301b-3p, mmu-miR-1b-5p, mmu-miR-136-5p, mmu-miR-804, mmu-miR-466o-3p, mmu-miR-709, mmu-miR-324-3p, mmu-miR-673-5p, mmu-miR-466i-5p, mmu-miR-1195,
mmu-miR-5133, mmu-miR-466m-5p, mmu-miR-669f-3p, mmu-miR-185-5p, mmu-miR-3082-5p, mmu-let-7b-5p, mmu-miR-3072-3p, mmu-miR-665-3p, mmu-miR-494-3p, mmu-miR-3065-5p, mmu-miR-3085-3p, mmu-miR-425-5p, mmu-miR-539-5p, mmu-miR-466n-5p, mmu-miR-466n-3p, mmu-miR-15a-5p, mmu-miR-124-3p, mmu-miR-28b, mmu-miR-5125, mmu-miR-5101, mmu-miR-335-3p, mmu-miR-298-5p, mmu-miR-448-3p, mmu-miR-466i-3p, mmu-miR-455-5p,
mmu-miR-883b-5p, mmu-miR-1199-5p, mmu-miR-3473a, mmu-miR-129-2-3p, mmu-miR-3074-2-3p, mmu-let-7e-5p, mmu-miR-9-5p, mmu-miR-329-3p, mmu-miR-1903, mmu-miR-145a-5p, mmu-miR-223-3p, mmu-miR-466j, mmu-miR-466c-3p, mmu-miR-466e-3p, mmu-miR-669i, mmu-miR-30e-5p, mmu-miR-297b-3p, mmu-miR-19b-3p, mmu-miR-340-5p, mmu-miR-384-3p, mmu-miR-129-1-3p, mmu-miR-181c-5p, mmu-miR-876-5p, mmu-miR-1943-5p, mmu-miR-466m-3p,
mmu-miR-674-5p, mmu-miR-466d-3p, mmu-miR-466h-5p, mmu-miR-466a-3p, mmu-miR-669m-5p, mmu-miR-10b-5p, mmu-miR-362-3p, mmu-miR-466d-5p, mmu-miR-669j, mmu-miR-664-3p, mmu-miR-149-5p, mmu-miR-3089-5p
